U2AF2 HepG2 (part 2 of 2)
Homo sapiens, ENCODE eCLIP, as collected in the RBP Gene Set Collection v1.0

Content: genes whose RNA carries reproducible eCLIP peaks of the protein in the named cell line

Bound RNAs, continued:
MYO9A, MYSM1, N4BP2, N4BP2L1, N4BP2L2, NAA15, NAA16, NAA20, NAA25, NAA35, NAA40, NAA50, NAB1, NABP1, NACA, NADK2, NAE1, NAF1, NAGK, NAP1L1, NAP1L4, NAPB, NAPG, NARS1, NARS2,
NAT10, NAV2, NAXD, NBAS, NBEAL1, NBR1, NBR2, NCAPD2, NCBP1, NCBP2, NCBP3, NCDN, NCKAP1, NCKAP5L, NCOA1, NCOA2, NCOA3, NCOA4, NCOA5, NCOA6, NCOA7, NCOR1, NCSTN, NDEL1, NDFIP1,
NDFIP2, NDRG1, NDRG2, NDST2, NDUFA10, NDUFA3, NDUFA5, NDUFA7, NDUFAF2, NDUFAF3, NDUFAF5, NDUFAF6, NDUFAF7, NDUFB1, NDUFS1, NDUFS4, NDUFS6, NDUFV1, NDUFV2, NDUFV3, NEAT1, NECAB3, NECTIN3, NEDD4L, NEDD8,
NEDD8-MDP1, NEDD9, NEK10, NEK3, NEK9, NELFCD, NELFE, NEMF, NET1, NEU3, NEU4, NF1, NF2, NFAT5, NFATC2, NFATC2IP, NFATC3, NFE2L2, NFIA, NFIB, NFKBIA, NFKBIZ, NFRKB, NFS1, NFX1,
NFXL1, NFYA, NFYC, NGDN, NGLY1, NHLRC2, NHLRC3, NHSL1, NHSL1-AS1, NID1, NIF3L1, NINL, NIP7, NIPA1, NIPA2, NIPBL, NIT2, NKD1, NKTR, NLGN2, NLK, NME4, NMRAL2P, NMT1, NMT2,
NNT, NOAZFP, NOC3L, NOL10, NOL11, NOL4L, NOL9, NOLC1, NOMO1, NOMO2, NONO, NOP2, NOP58, NOP9, NOS1AP, NPAS2, NPAT, NPC1L1, NPEPL1, NPEPPS, NPFF, NPHP3-ACAD11, NPIPB12, NPIPB14P, NPIPB4,
NPIPP1, NPLOC4, NPM1, NQO1, NQO2, NR1H4, NR2F1, NR2F1-AS1, NR2F6, NR6A1, NRAS, NRBP1, NRDC, NRDE2, NRIP1, NRN1L, NRP1, NSD2, NSD3, NSMAF, NSUN5P1, NSUN5P2, NT5C2, NT5DC1, NTAN1,
NTAQ1, NUBPL, NUCLEOLIN, NUDCD1, NUDCD3, NUDT12, NUDT21, NUDT5, NUFIP2, NUMA1, NUMB, NUP107, NUP153, NUP160, NUP188, NUP214, NUP42, NUP43, NUP50, NUP50-DT, NUP58, NUP93, NUP98, NUS1, NUTF2,
NUTM2A-AS1, NVL, NXF1, OCIAD1, OCRL, ODAM, ODF2, ODR4, OFD1, OGA, OGDH, OGFOD1, OGFR, OGT, OLA1, OPA1, OR7E38P, ORC2, ORC4, ORMDL1, OSBP, OSBPL10, OSBPL2, OSBPL3, OSBPL7,
OSBPL8, OSBPL9, OSER1, OSGEP, OSMR, OTUB1, OTUD4, OTUD5, OTUD6B, OTULIN, OVOL2, OXA1L, OXR1, OXSR1, P4HA1, P4HB, PA2G4, PABIR2, PABPC1L, PABPC4, PABPN1, PACRGL, PACS2, PAFAH1B1, PAH,
PAICS, PAK1IP1, PAK2, PAN2, PAN3, PANK2, PAPOLA, PAPOLG, PAPSS1, PAQR7, PARAIL, PARD3, PARD6B, PARG, PARN, PARP11, PARP14, PARP2, PARP4, PATJ, PATL1, PAWR, PAXBP1, PCBD2, PCBP1-AS1,
PCBP4, PCCA, PCF11, PCGF3, PCGF5, PCID2, PCK2, PCM1, PCMTD1, PCMTD2, PCNA, PCNX1, PCNX3, PCNX4, PCSK6, PDCD11, PDCD2, PDCD4, PDCD5, PDE3B, PDE4D, PDE8A, PDHA1, PDHB, PDIA5,
PDK1, PDLIM5, PDLIM7, PDPR2P, PDS5A, PDS5B, PDXDC1, PDXDC2P-NPIPB14P, PEBP1, PEDS1-UBE2V1, PEG10, PEG3, PELATON, PELI1, PELP1, PER2, PEX1, PEX14, PEX6, PFDN1, PFDN5, PFDN6, PGAP1, PGK1, PGM3,
PGS1, PHACTR4, PHAF1, PHC1, PHC2, PHC3, PHF10, PHF11, PHF14, PHF20L1, PHF21A, PHF3, PHF8, PHIP, PHKA1, PHKA2, PHKB, PHKG2, PHLPP1, PHOSPHO2, PHTF2, PHYHIPL, PHYKPL, PIAS1, PIAS2,
PIAS4, PICALM, PIEZO1, PIEZO2, PIGBOS1, PIGF, PIGG, PIGO, PIGS, PIGT, PIGU, PIH1D1, PIK3C2A, PIK3C3, PIK3CB, PIK3R1, PIK3R4, PIKFYVE, PIM1, PIP4K2B, PIP4P1, PIP5K1A, PIPOX, PITHD1, PITPNA,
PITPNB, PITRM1, PKD1, PKD1P6-NPIPP1, PKD2, PKM, PKN2, PKP4, PLAA, PLCB1, PLCG1, PLD1, PLD5P1, PLEKHA1, PLEKHA3, PLEKHA6, PLEKHH2, PLOD2, PLPP5, PLRG1, PLSCR4, PLXDC2, PLXNC1, PM20D2, PMF1,
PMF1-BGLAP, PMM2, PMPCB, PMS1, PNISR, PNPLA3, PNPLA6, PNPLA8, PNPT1, POGLUT1, POGZ, POLA1, POLDIP2, POLE, POLG2, POLI, POLN, POLR1A, POLR1B, POLR1C, POLR1HASP, POLR2B, POLR2G, POLR2H, POLR3A,
POLR3C, POLR3E, POMP, POMT1, POMT2, PON2, POR, POU2AF3, PPA1, PPA2, PPAN, PPAN-P2RY11, PPARD, PPARG, PPARGC1A, PPFIA1, PPHLN1, PPIA, PPID, PPIF, PPIG, PPIH, PPIL2, PPIL3, PPIP5K2,
PPM1A, PPM1B, PPM1G, PPME1, PPOX, PPP1CB, PPP1R10, PPP1R12A, PPP1R15A, PPP1R21, PPP1R3E, PPP1R9A, PPP2R2D, PPP2R3C, PPP2R5C, PPP2R5E, PPP3CB, PPP3R1, PPP4C, PPP4R1, PPP4R2, PPP4R3A, PPP4R3B, PPP4R4, PPP5C,
PPP6R2, PPP6R3, PPRC1, PPT2-EGFL8, PPWD1, PRAG1, PRANCR, PRDX1, PREB, PREPL, PRH1, PRICKLE4, PRKAA1, PRKAA2, PRKAB2, PRKAR1A, PRKCA, PRKCI, PRKCZ, PRKD3, PRKDC, PRKRIP1, PRMT1, PRMT3, PRMT5,
PRMT7, PRNP, PRODH2, PRORP, PROS1, PROSER1, PROX1, PROX1-AS1, PRP4K, PRPF18, PRPF3, PRPF38B, PRPF39, PRPF40A, PRPF8, PRPSAP1, PRR13, PRR14L, PRR15-DT, PRR3, PRR4, PRRC1, PRRC2A, PRRC2B, PRRC2C,
PRSS53, PRTG, PRXL2A, PSAP, PSAT1, PSKH1, PSMA1, PSMA3-AS1, PSMA4, PSMA5, PSMA6, PSMA7, PSMB1, PSMB5, PSMB7, PSMC1, PSMC3IP, PSMC5, PSMC6, PSMD1, PSMD11, PSMD12, PSMD13, PSMD14, PSMD2,
PSMD6, PSMD6-AS2, PSMD8, PSMD9, PSME2, PSME3, PSME3IP1, PSME4, PSMF1, PSMG1, PSMG3, PSPC1, PSPH, PSRC1, PTAR1, PTBP1, PTBP2, PTCD3, PTCHD4, PTEN, PTK2, PTOV1, PTP4A1, PTPN11, PTPN12,
PTPN18, PTPN4, PTPRA, PTPRF, PTPRK, PTPRM, PTPRS, PTS, PTTG1IP, PUM1, PUM2, PUM3, PURPL, PUS1, PUS10, PUS7, PUS7L, PVT1, PWP1, PWWP2A, PWWP3A, QARS1, QDPR, QKI, QRICH2,
QSOX2, QTGAL, QTRT2, R3HCC1L, R3HDM1, R3HDM2, RAB10, RAB11FIP3, RAB17, RAB1A, RAB1B, RAB22A, RAB27A, RAB28, RAB2B, RAB30-DT, RAB3GAP1, RAB3GAP2, RAB3IP, RAB43, RAB4B-EGLN2, RAB5A, RAB5IF, RAB6A, RAB7A,
RABEP1, RABGAP1, RABGEF1, RABGEF1P1, RABGGTA, RABGGTB, RACK1, RAD1, RAD21, RAD23B, RAD50, RAD51C, RAD51D, RAD52, RAD54L2, RAD9A, RAE1, RAF1, RALGAPA1, RALGAPA2, RALGAPB, RALGPS2, RANBP10, RANBP2, RANBP3,
RAP1A, RAP1B, RAP1GDS1, RAP2A, RAPGEF2, RAPGEF5, RAPGEF6, RAPH1, RARS1, RARS2, RASA1, RASA2, RASGRF2, RB1CC1, RBAK-RBAKDN, RBBP4, RBBP6, RBCK1, RBFOX2, RBL2, RBM10, RBM12, RBM14, RBM14-RBM4, RBM15,
RBM17, RBM22, RBM25, RBM26, RBM27, RBM3, RBM33, RBM34, RBM39, RBM45, RBM48, RBM4B, RBM5, RBM6, RBMS1, RBP4, RBPJ, RBPMS, RBSN, RBX1, RC3H1, RCC2, RCCD1, RCOR1, RCOR3,
RDH11, REC8, RECQL4, RECQL5, RELCH, RELL1, RELN, REPIN1, REPS1, RER1, RERE, RETREG3, RETSAT, REV1, REV3L, RFC3, RFC4, RFC5, RFFL, RFWD3, RFX3, RFX7, RFXAP, RGL2, RGN,
RHBG, RHEX, RHOBTB3, RHOF, RHOQ, RHOT1, RIC1, RIC8B, RICTOR, RIF1, RILPL1, RING1, RIOX2, RIPK1, RIT1, RLIM, RMDN1, RMDN2, RMND1, RMND5A, RMP64, RNASET2, RNF10, RNF103, RNF103-CHMP3,
RNF111, RNF114, RNF146, RNF149, RNF167, RNF181, RNF185, RNF19A, RNF207, RNF213, RNF216, RNF216P1, RNF31, RNF34, RNF38, RNF4, RNF43, RNF5, RNF7, RNMT, RNPEP, ROBO1, ROCK1, ROCK2, RP9P,
RPAIN, RPAP1, RPAP2, RPE, RPGR, RPH3AL, RPIA, RPL17, RPL17-C18orf32, RPL21, RPL23, RPL27, RPL27A, RPL31, RPL35A, RPL36A, RPL36A-HNRNPH2, RPL37, RPL5, RPL6, RPL7A, RPL9, RPLP0, RPN2, RPP14,
RPP30, RPRD1A, RPRD1B, RPS14, RPS15A, RPS19, RPS24, RPS25, RPS27L, RPS3, RPS4Y1, RPS6, RPS6KA3, RPS6KB1, RPS6KC1, RPSA, RPTOR, RRAGB, RRBP1, RRM2B, RRN3, RRP1B, RRP7BP, RSAD1, RSBN1,
RSBN1L, RSKR, RSPRY1, RSRC2, RSRP1, RTCA, RTEL1, RTEL1-TNFRSF6B, RTKN, RTN4, RUNDC1, RXRB, RYK, S100PBP, SAAL1, SACM1L, SAE1, SAFB, SAFB2, SAMD4A, SAMD4B, SAMM50, SAMTOR, SAP130, SAP30BP,
SAP30L, SARNP, SARS1, SARS2, SART3, SASH1, SAT1, SAT2, SATB2, SBF2, SBNO1, SCAF11, SCAF4, SCAF8, SCAP, SCCPDH, SCFD1, SCLY, SCMH1, SCML1, SCN9A, SCRN1, SCRN2, SDC2, SDHAP3,
SDR39U1, SEC13, SEC14L1, SEC16A, SEC22B, SEC23A, SEC23B, SEC23IP, SEC24A, SEC24B, SEC24C, SEC24D, SEC31A, SEC31B, SEC62, SEC63, SECISBP2, SECISBP2L, SEH1L, SEL1L, SELENOF, SELENOI, SELENOO, SELENOP, SEM1,
SEMA4G, SEMA6A, SENP3-EIF4A1, SENP5, SENP6, SEPSECS, SEPTIN10, SEPTIN11, SEPTIN2, SEPTIN7, SEPTIN7P13, SEPTIN7P14, SEPTIN7P2, SEPTIN8, SERBP1, SERF2, SERP1, SERPINA3, SERPINB6, SESN2, SESTD1, SETD1A, SETD2, SETD3, SETD4,
SETD5, SETDB1, SETDB2, SETX, SF1, SF3A1, SF3A3, SF3B1, SF3B2, SF3B3, SF3B4, SFI1, SFPQ, SFSWAP, SFT2D1, SFXN1, SFXN2, SFXN3, SFXN4, SFXN5, SGCE, SGF29, SGK1, SGK2, SGPL1,
SGPP1, SGSM3, SH2D4A, SH3BP4, SH3BP5-AS1, SH3D19, SH3PXD2A, SH3RF1, SH3TC1, SH3YL1, SHANK2, SHC1, SHLD2, SHMT1, SHPK, SHPRH, SHTN1, SIAH1, SIK3, SIN3A, SIPA1L1, SIRAL1, SIRAL2, SIRT3, SIRT5,
SKIC2, SKIC3, SKIC8, SKP1, SLC10A7, SLC11A2, SLC12A4, SLC12A6, SLC13A3, SLC13A5, SLC15A4, SLC16A1-AS1, SLC16A13, SLC17A2, SLC17A9, SLC19A2, SLC1A2, SLC20A1, SLC20A2, SLC22A23, SLC22A3, SLC22A9, SLC23A2, SLC23A3, SLC25A12,
SLC25A13, SLC25A14, SLC25A16, SLC25A26, SLC25A28, SLC25A3, SLC25A30, SLC25A32, SLC25A36, SLC26A6, SLC2A9, SLC30A6, SLC30A9, SLC35A3, SLC35B1, SLC35B3, SLC35D1, SLC35D2, SLC35F5, SLC36A4, SLC38A1, SLC38A10, SLC38A12, SLC38A2, SLC38A4-AS1,
SLC39A14, SLC39A4, SLC39A9, SLC40A1, SLC44A1, SLC44A5, SLC47A1, SLC4A7, SLC5A3, SLC5A6, SLC5A9, SLC60A2, SLC66A2, SLC67A1, SLC6A12, SLC6A6, SLC71A1, SLC71A2, SLC7A1, SLC7A11, SLC7A2, SLC7A6, SLC9A8, SLC9B2, SLC9D1,
SLCO4A1, SLF2, SLMAP, SLTM, SMAD1, SMAD2, SMAD3, SMAD3-DT, SMAD4, SMAD5, SMAD7, SMARCA1, SMARCA2, SMARCAD1, SMARCAL1, SMARCB1, SMARCC1, SMARCC2, SMARCD1, SMARCE1, SMBD1P, SMC4, SMC5, SMCHD1, SMG1,
SMG1P5, SMG5, SMG6, SMG7, SMIM14, SMN1, SMN2, SMOC1, SMOX, SMURF2, SMYD4, SNAP23, SNAPC4, SND1, SNF8, SNHG1, SNHG10, SNHG14, SNHG16, SNHG17, SNHG32, SNHG4, SNHG5, SNORA63B, SNORC,
SNORD116-18, SNRNP200, SNRNP27, SNRNP40, SNRNP48, SNRPA1, SNRPC, SNRPN, SNTB1, SNURF, SNX1, SNX13, SNX14, SNX25, SNX27, SNX5, SNX9, SOAT1, SOAT2, SOBP, SOCS5, SOCS7, SON, SORBS1, SORBS2,
SORBS3, SORD2P, SORL1, SORT1, SOS1, SOX13, SOX5, SP100, SP140L, SP3, SPAG9, SPATA18, SPATS2, SPATS2L, SPCS1, SPCS3, SPDYA, SPECC1P2, SPEN, SPG11, SPG7, SPHK1, SPHK2, SPICE1, SPICE1-CFAP44,
SPIN3, SPIRE1, SPIRE2, SPOP, SPOPL, SPPL2A, SPPL2B, SPPL3, SPRED1, SPRY1, SPRYD4, SPTAN1, SPTBN1, SPTLC1, SRC, SRCAP, SREBF2, SREK1, SRGAP2, SRGAP2C, SRP19, SRP54, SRP54-AS1, SRP72, SRP9,
SRPK1, SRPK2, SRPRB, SRRM1, SRRM2, SRRT, SRSF1, SRSF10, SRSF11, SRSF2, SRSF3, SRSF4, SRSF6, SRSF7, SS18, SS18L1, SSBP1, SSR1, SSR4, SSUH2, ST13, ST20-MTHFS, ST3GAL6, ST7, ST7-OT4,
ST7L, STAG1, STAG2, STAG3L4, STAG3L5P-PVRIG2P-PILRB, STARD13, STARD4, STARD9, STAT1, STAT2, STAT3, STAT6, STAU1, STAU2, STC2, STEAP1, STIM1, STIM2, STK11IP, STK17A, STK24, STK26, STK3, STK36, STK38,
STK39, STK4, STPG4, STRADA, STRIP1, STRN, STRN3, STRN4, STT3A, STT3B, STX16, STX16-NPEPL1, STX17, STX2, STX6, STX7, STXBP4, STXBP5, STYX, SUCLG1, SUCLG2, SUCO, SUDS3, SUGP1, SUGP2,
SUGT1, SULT1C4, SUMF2, SUN1, SUPT16H, SUPT20H, SUPT3H, SUPT4H1, SUPT5H, SUPT6H, SUPV3L1, SURF4, SUSD1, SUSD6, SUV39H2, SUZ12, SUZ12P1, SVIL-AS1, SVIP, SYNE3, SYNGAP1, SYNJ2, SZRD1, TAB1, TAB3,
TACC1, TACC2, TADA1, TAF1, TAF11, TAF15, TAF1B, TAF1D, TAF2, TAF4, TAMM41, TANK, TAOK1, TAOK2, TAPT1, TARBP1, TARBP2, TARDBP, TARS1, TAS2R10, TAS2R14, TASOR, TASOR2, TASP1, TATDN1,
TATDN2, TAX1BP1, TBC1D12, TBC1D14, TBC1D20, TBC1D22A, TBC1D23, TBC1D2B, TBC1D4, TBC1D5, TBC1D7, TBC1D8, TBC1D9B, TBCA, TBCCD1, TBCD, TBCE, TBCEL, TBCEL-TECTA, TBCK, TBKBP1, TBL1XR1, TBP, TBPL1, TBX3,
TCAF1, TCEA1, TCERG1, TCF12, TCF25, TCF7L2, TCP1, TCP11L2, TCTN3, TDG, TDRP, TEAD1, TEAD3, TENT2, TENT4A, TENT4B, TERF2, TET2, TET3, TEX10, TF, TFB1M, TFDP1, TFE3, TFG,
TFPI, TFR2, TFRC, TGDS, TGFBI, TGFBR2, TGFBR3, TGFBRAP1, TGIF1, TGIF2-RAB5IF, THADA, THAP4, THAP9-AS1, THBS1, THEM4, THOC1, THOC2, THOC5, THRAP3, THRB, THRB-IT1, THTPA, THUMPD2, THUMPD3, THUMPD3-AS1,
THYN1, TIA1, TIAL1, TIMCC, TIMM44, TIMM9, TIMMDC1, TJAP1, TJP1, TJP2, TKFC, TLCD3A, TLE1, TLK1, TLK2, TLN1, TM2D1, TM7SF3, TM9SF3, TMA16, TMBIM6, TMCC1, TMCO6, TMEM106A, TMEM123,
TMEM126B, TMEM131, TMEM135, TMEM138, TMEM144, TMEM147-AS1, TMEM150A, TMEM161B, TMEM161B-DT, TMEM165, TMEM170A, TMEM175, TMEM181, TMEM184A, TMEM198, TMEM198B, TMEM208, TMEM214, TMEM219, TMEM230, TMEM245, TMEM256, TMEM256-PLSCR3, TMEM263, TMEM276,
TMEM276-ZFTRAF1, TMEM39A, TMEM41A, TMEM41B, TMEM43, TMEM50B, TMEM51, TMEM59, TMEM62, TMEM63A, TMEM63B, TMEM94, TMEM98, TMF1, TMPO, TMTC4, TMUB2, TMX3, TNFAIP3, TNFRSF10B, TNFRSF14, TNFRSF21, TNKS, TNKS2, TNPO1,
TNPO2, TNPO3, TNRC18, TNRC6A, TNRC6B, TNRC6C, TNS2, TNS3, TOMM34, TOP1, TOP2B, TOP3A, TOPBP1, TOR1AIP2, TOX3, TOX4, TP53BP1, TPD52, TPM1, TPM3, TPM3P9, TPMT, TPP2, TPR, TPT1,
TPT1-AS1, TPTEP2-CSNK1E, TRA2A, TRA2B, TRAF2, TRAF4, TRAK1, TRAK2, TRAM1, TRAM2, TRAP1, TRAPPC10, TRAPPC11, TRAPPC12, TRAPPC13, TRAPPC6B, TRAPPC8, TRIB3, TRIM13, TRIM23, TRIM24, TRIM25, TRIM26, TRIM27, TRIM33,
TRIM39, TRIM41, TRIM44, TRIM52-AS1, TRIM66, TRIO, TRIP12, TRIQK, TRIT1, TRMT10B, TRMT11, TRMT13, TRMT1L, TRMT44, TRMT61B, TRMU, TRNAU1AP, TRNT1, TRO, TROAP, TRPC1, TRPC4AP, TRPM7, TRRAP, TSC1,
TSC22D1, TSC22D2, TSEN2, TSLIG1, TSNAX-DISC1, TSPAN31, TTC1, TTC17, TTC19, TTC21B, TTC28, TTC3, TTC31, TTC38, TTC39B, TTC39C, TTC5, TTC6, TTC9C, TTI1, TTL, TTLL4, TTLL5, TTN-AS1, TTPAL,
TUBD1, TUBE1, TUBG2, TUBGCP3, TUBGCP4, TUBGCP6, TUFM, TUG1, TULP4, TUT1, TUT4, TUT7, TVP23C, TVP23C-CDRT4, TXLNG, TXLNGY, TXN2, TXNDC11, TXNDC5, TXNL4A, TXNRD1, TXNRD3, TYW5, U2AF2, U2SURP,
UACA, UAP1, UAP1L1, UBA1, UBA2, UBA3, UBA5, UBA6-DT, UBAC2, UBAP1L, UBAP2, UBAP2L, UBE2B, UBE2D2, UBE2D3, UBE2E1, UBE2E3, UBE2F-SCLY, UBE2G1, UBE2G2, UBE2K, UBE2N, UBE2O, UBE2Q1, UBE2Q2P1,
UBE2Q2P2, UBE2V1, UBE2W, UBE2Z, UBE3A, UBE3C, UBE4A, UBE4B, UBFD1, UBL7, UBP1, UBQLN1, UBQLN2, UBQLN4, UBR1, UBR2, UBR3, UBR4, UBR5, UBXN1, UBXN4, UCHL3, UCK2, UCKL1, UFL1,
UFM1, UGDH, UGGT1, UGGT2, UGP2, UGT2B27P, UGT2B7, UHRF2, UIMC1, ULK1, ULK3, UMPS, UNC119B, UNC50, UNK, UPF1, UPF3A, UPF3B, UQCC1, UQCC2, UQCC6, UQCRC2, UQCRH, URB1, URGCP,
URGCP-MRPS24, URI1, UROD, USB1, USO1, USP10, USP13, USP14, USP15, USP21, USP24, USP25, USP3, USP31, USP32, USP33, USP34, USP36, USP37, USP39, USP40, USP42, USP48, USP5, USP53,
USP6NL, USP7, USP8, USP9X, USP9Y, USPL1, UTP18, UTP25, UTP4, UTP6, UTRN, UXT, VAC14, VAMP2, VAMP3, VANGL1, VAPA, VARS2, VCF1, VCL, VCP, VDAC1, VEZT, VGLL4, VIL1,
VMP1, VN1R108P, VOPP1, VPS13A, VPS13C, VPS13D, VPS26C, VPS29, VPS36, VPS37A, VPS39, VPS45, VPS50, VPS52, VPS54, VPS8, VRK2, VSIG10, VTI1A, VWA8, WAC, WAPL, WARS2-AS1, WASF1, WASF2,
WASF3, WASHC3, WASHC4, WASHC5, WASL, WBP2, WDFY1, WDFY2, WDFY3, WDR11, WDR12, WDR20, WDR26, WDR27, WDR3, WDR33, WDR35, WDR36, WDR37, WDR43, WDR45B, WDR48, WDR5, WDR59, WDR6,
WDR70, WDR73, WDR74, WDR75, WDR77, WDR91, WDSUB1, WEE1, WHR1, WIPF2, WIPI2, WNK1, WNK2, WNK4, WRAP73, WRN, WSB1, WTAP, WWC2, WWOX, WWP1, WWP2, WWTR1, XBP1, XCL1,
XGY2, XNDC1N, XNDC1N-ZNF705EP-ALG1L9P, XPC, XPNPEP3, XPO1, XPO4, XPO5, XPO6, XPO7, XPOT, XPR1, XRCC5, XRN1, XRN2, XRRA1, XYLB, YAF2, YAP1, YARS1, YBX3, YEATS2, YES1, YIPF4, YIPF5,
YIPF6, YJEFN3, YLPM1, YME1L1, YPEL5, YTHDC1, YTHDC2, YTHDF1, YTHDF2, YWHAB, YWHAG, YWHAZ, YY1AP1, ZBED5, ZBED6, ZBTB11, ZBTB14, ZBTB22, ZBTB40, ZC3H11A, ZC3H13, ZC3H15, ZC3H4, ZC3H7A, ZC3H8,
ZC3HAV1, ZC3HAV1L, ZCCHC10, ZCCHC14, ZCCHC17, ZCCHC7, ZCCHC8, ZDHHC17, ZDHHC21, ZDHHC6, ZDHHC7, ZEB1, ZFAND1, ZFAND2B, ZFAND3, ZFAND5, ZFAND6, ZFAS1, ZFC3H1, ZFHX2-AS1, ZFP36L1, ZFP90, ZFP91, ZFP91-CNTF, ZFPM1,
ZFR, ZFTRAF1, ZFYVE16, ZFYVE19, ZFYVE26, ZFYVE27, ZFYVE9, ZHX1-C8orf76, ZIM2, ZKSCAN1, ZKSCAN8, ZMAT3, ZMIZ1, ZMYM1, ZMYM2, ZMYM4, ZMYM6, ZMYND11, ZMYND8, ZNF10, ZNF117, ZNF133, ZNF138, ZNF146, ZNF189,
ZNF19, ZNF195, ZNF202, ZNF207, ZNF217, ZNF219, ZNF224, ZNF235, ZNF24, ZNF248, ZNF254, ZNF26, ZNF266, ZNF276, ZNF280D, ZNF281, ZNF282, ZNF284, ZNF292, ZNF318, ZNF32, ZNF326, ZNF331, ZNF334, ZNF337,
ZNF343, ZNF346, ZNF37A, ZNF37BP, ZNF384, ZNF410, ZNF431, ZNF432, ZNF444, ZNF445, ZNF451, ZNF480, ZNF496, ZNF512, ZNF512B, ZNF516, ZNF518A, ZNF529, ZNF566, ZNF592, ZNF609, ZNF621, ZNF638, ZNF639, ZNF644,
ZNF655, ZNF680, ZNF684, ZNF692, ZNF704, ZNF708, ZNF721, ZNF740, ZNF746, ZNF761, ZNF767P, ZNF775, ZNF780A, ZNF783, ZNF789, ZNF79, ZNF8-ERVK3-1, ZNF800, ZNF84, ZNF841, ZNFX1, ZNG1B, ZNRF1, ZNRF2, ZNRF3,
ZPLD2P, ZRANB1, ZRANB2, ZRANB3, ZSCAN16, ZSCAN26, ZSCAN30, ZSWIM5, ZSWIM6, ZSWIM8, ZUP1, ZXDC, ZZEF1, ZZZ3
